Organism: Homo sapiens
Source: CellMarker 2.0
Tissue: Undefined
Condition: Diffuse large B-cell lymphoma

Marker genes (6):
- IFITM2 (interferon induced transmembrane protein 2): experiment (PMID 34597589)
- CELF2 (CUGBP Elav-like family member 2): experiment (PMID 34597589)
- CCR6 (C-C motif chemokine receptor 6): experiment (PMID 34597589)
- IFNGR1 (interferon gamma receptor 1): experiment (PMID 34597589)
- IFITM1 (interferon induced transmembrane protein 1): experiment (PMID 34597589)
- STAT1 (signal transducer and activator of transcription 1): experiment (PMID 34597589)

Cell type: Memory B cell precursor, Undefined, Diffuse large B-cell lymphoma
Papers: The landscape of tumor cell states and ecosystems in diffuse large B cell lymphoma. Cancer cell 2021 (PMID 34597589)
